# Carotid Stenosis

Organism: Homo sapiens
Source: DisGeNET, all sources
Class: Disease or Syndrome

Score 0.3 or more (5):
APOE, SPP1, TNFRSF11B, CXCL9, CLEC11A

Score 0.1 to 0.3 (11):
TLR2, VCAM1, CNP, IL4, TLR4, MFN2, PROCR, ABCA1, LMNA, ZMPSTE24, YY1AP1

Score below 0.1, mostly text-mined (119):
MMP9, CRP, CSE1L, CTNND1, ACE, HABP2, BCAR1, TMX2-CTNND1, LCN2, LPA, MTHFR, VWF, CREST2, CD14, F3, HSPA1A, HSPA1B, HSPA2, IL6, LPL, MMP2, SLC26A4, PON1, PPIA, RARRES2,
REN, THBD, TIMP1, TNF, ST8SIA4, PLA2G7, MPZL2, SACM1L, SMUG1, PCSK9, ACTB, ADAM8, ANGPT1, ANGPT2, ANXA1, APOB, FASLG, TSPO, VPS51, CAD, CD68, CD74, CHIT1, CLU, CCR5,
CYP2C19, EGF, ETS1, F2, F5, FABP4, FABP2, FBN2, FCGR3A, FCGR3B, GABPA, HIF1A, HMOX1, HP, IGF1, IL10, IL18, ITGB3, LEP, LIPC, MAS1, MMP1, MMP3, MMP12, MT2A,
NFE2L2, NPY, NUCB2, P2RY1, SERPINE1, PCYT1A, PROC, LGMN, SMS, SOD3, SORL1, TGFB1, TIMP4, TLN1, TM7SF2, VDR, VEGFA, CXCR4, PPIG, ADIPOQ, ADAMTS4, MDC1, IL18BP, AGR2, PADI4,
SETD2, SLC39A2, IL17D, ADAM22, TREM2, TREM1, DHX40, RSS, BPIFB4, SHOC1, IL27, COPD, C11orf96, MIR145, MIR330, MIR638, CDKN2B-AS1, CERNA3, RN7SL263P

UMLS: C0007282
